Organism: Candidozyma auris
Source: Gene Ontology annotations
Aspect: biological process
Evidence codes: IEA electronic annotation

Genes annotated directly (1):
- B9J08_003867: acts upstream of or within, IEA

GO term: xanthine catabolic process
The chemical reactions and pathways resulting in the breakdown of xanthine, 2,6-dihydroxypurine, a purine formed in the metabolic breakdown of guanine but not present in nucleic acids.
Identifier: GO:0009115
Synonyms: xanthine breakdown; xanthine catabolism; xanthine degradation
Parent terms: is a purine nucleobase catabolic process; is a xanthine metabolic process
